Set: PMC9744938-DataSheet1.PDF-1-ZHX2 ZHX2
Species: Homo sapiens
Database: Enrichr library Rummagene transcription factors
Study: PMC9744938
Set type: gene sets mined from supplementary tables of open-access papers
Resource: https://rummagene.com/

Genes (43):
ADRA2C ARAF CCL11 CCL13 CCL8 CD46 CHRNB2 CMKLR1 CSF2RA CTH DNM1 DNMT3A DRD3 EDN2 EDNRA ELF4 EPS8 FES FOXP1 GATA3 IGF2BP2 KLRC2 KLRC4 LTBR MAP4K1
NDST1 NRP2 OXTR PDE6G PLCD4 PML PTPN7 RAP2B RASA1 RASD1 RIGI RNF8 S1PR5 SIRT1 SLC34A1 STC1 TGM2 TLR9
